glycerolipid metabolic process
Sus scrofa, Gene Ontology annotations

The chemical reactions and pathways involving glycerolipids, any lipid with a glycerol backbone. Diacylglycerol and phosphatidate are key lipid intermediates of glycerolipid biosynthesis.

Identifier: GO:0046486
Synonyms: glycerolipid metabolism
Parent terms: is a lipid metabolic process
Child terms with annotated genes: acylglycerol metabolic process (66); glycerophospholipid metabolic process (208); glycerolipid biosynthetic process (139); glycerolipid catabolic process (44)
Aspect: biological process
Evidence codes: IBA biological aspect of ancestor; IEA electronic annotation

Genes annotated directly (1):
- DGKQ (diacylglycerol kinase theta): involved in, IBA; IEA

Genes annotated directly: involved in, IEA (11):
- DGKZ (diacylglycerol kinase zeta)
- DGKI (diacylglycerol kinase iota)
- DGKE (diacylglycerol kinase epsilon)
- GAL3ST1 (galactose-3-O-sulfotransferase 1)
- DGKA (diacylglycerol kinase alpha)
- DGAT1 (diacylglycerol O-acyltransferase 1)
- DGKG (diacylglycerol kinase gamma)
- DGKH (diacylglycerol kinase eta)
- DGKK (diacylglycerol kinase kappa)
- DGKB (diacylglycerol kinase beta)
- DGKD (diacylglycerol kinase delta)

Further genes annotated to more specific terms (242):
A0A287A5H8, A0A287BD08, A0A5G2QKY7, A0A5G2R3N8, A0A8W4F6H6, ABCA3, ABHD12, ABHD12B, ABHD16A, ABHD16B, ABHD2, ABHD3, ABHD4, ABHD5, ABHD6, ABHD8, ACP6, AGPAT1, ALOX15, APOA4, APOA5, APOB, APOBR, APOC3, APOE,
ARV1, ATG14, ATM, AWAT2, BECN1, BPNT1, BPNT2, CDIPT, CDS1, CDS2, CEPT1, CHKA, CHKB, CHPT1, CLN3, CRLS1, DAGLA, DGAT2, DGAT2L6, DPM1, DPM2, EFR3B, ENPP2, ETNK1, F1SU50,
FAAH, FABP4, FAR1, FIG4, FITM2, GDPD1, GDPD3, GK, GK2, GK5, GNPAT, GPAM, GPAT3, GPAT4, GPCPD1, GPIHBP1, HADHA, HDHD5, HYCC1, HYCC2, I3LAC4, IMPA1, IMPA2, INPP1, INPP4A,
INPP4B, INPP5A, INPP5B, INPP5D, INPP5E, INPP5F, INPP5J, INPP5K, INPPL1, IP6K1, IP6K2, IP6K3, ITPKA, ITPKC, LCAT, LIPC, LIPE, LIPG, LIPH, LIPI, LMF1, LOC100524431, LOC100623616, LOC100624333, LOC100739485,
LOC106510645, LOC110256448, LOC110259135, LPCAT1, LPCAT2, LPCAT3, LPCAT4, LPGAT1, LPIN2, LPIN3, LPL, LYPLA2, MBOAT1, MBOAT2, MBOAT7, MGLL, MOGAT1, MOGAT2, MPPE1, MTM1, MTMR1, MTMR2, MTMR3, MTMR4, MTMR7,
MTMR8, MTMR9, NR1H3, OC90, OCRL, P04416, PCYT1A, PCYT1B, PCYT2, PEMT, PGAP2, PGAP3, PGAP4, PGP, PGS1, PI4K2A, PI4K2B, PI4KA, PI4KB, PIGA, PIGC, PIGF, PIGG, PIGH, PIGK,
PIGL, PIGN, PIGO, PIGP, PIGQ, PIGS, PIGU, PIGV, PIGW, PIGX, PIGZ, PIK3C2A, PIK3C2B, PIK3C2G, PIK3C3, PIK3CA, PIK3CB, PIK3CD, PIK3CG, PIK3R4, PIKFYVE, PIP4K2A, PIP4K2B, PIP4K2C, PIP4P1,
PIP4P2, PIP5K1A, PIP5K1B, PIP5K1C, PIP5KL1, PISD, PITPNC1, PITPNM1, PITPNM2, PLA2G10, PLA2G15, PLA2G1B, PLA2G2A, PLA2G2C, PLA2G2D, PLA2G2E, PLA2G2F, PLA2G3, PLA2G4B, PLA2G4D, PLA2G4E, PLA2G4F, PLA2G5, PLA2G6, PLAAT1,
PLAAT3, PLAAT5, PLCB2, PLCB3, PLCD1, PLCE1, PLCG1, PLCG2, PLCH1, PLCH2, PLCL1, PLCL2, PLD1, PLD2, PNLIP, PNLIPRP1, PNLIPRP2, PNLIPRP3, PNPLA1, PNPLA2, PNPLA3, PNPLA4, PNPLA6, PNPLA7, PNPLA8,
PON1, PRDX6, PTDSS1, PTDSS2, PTPMT1, SEL1L, SELENOI, SERAC1, SMG1, SYNJ1, SYNJ2, TAMM41, TMEM68, TTC7A, TTC7B, UVRAG, VAC14
